Organism: Homo sapiens
Source: Enrichr library COVID-19 Related Gene Sets 2021
Set type: gene sets from coronavirus studies: infection signatures, host interactors and screen hits
Resource: https://maayanlab.cloud/covid19/

Genes (410):
ABAT, ABT1, ACAA1, ADCK5, ADGRG5, ADORA2A, ADRM1, AGPAT2, AIF1, AKR1A1, AKT1, ALAD, ALAS2, ALDH3B1, ALDH4A1, ALKBH7, AMDHD2, ANK1, ANKS3, APRT, ARFRP1, ARHGEF16, ARL2, ARL6IP4, ARPC1B,
ARRDC2, ASRGL1, ATP6V1F, AUP1, AURKAIP1, AVIL, AZIN2, BATF3, BCAS4, BCL7C, BDH1, BHLHA15, BLVRB, BOLA2B, BRF1, BTBD6, CALML6, CAPG, CAPN10, CBS, CCDC78, CCDC88B, CCL19, CCM2, CCR1,
CCR8, CD48, CD82, CD8A, CDH17, CDPF1, CEMIP, CFAP58, CHCHD5, CHIT1, CHKB, CIB1, CIRBP, CKB, CKS1B, CLIC1, CLPP, CLTA, CMTM7, CNDP2, CNN2, CNP, COMMD9, COPE, CORO1A,
COTL1, CPN1, CRYM, CSNK1G2, CTBP1, CTDP1, CTPS1, CTSW, CYSRT1, DAP3, DAPK3, DDIT4, DDX39A, DDX54, DEAF1, DEF6, DHPS, DNLZ, DNPEP, DOK1, DOK2, DOK3, DPM2, DPP3, DPP7,
DRAP1, DUS1L, DVL1, E4F1, ECI1, EDF1, EEF1D, EGLN2, EGLN3, EHBP1L1, EIF4A1, EME2, ENGASE, ENO1, ENO3, EPB42, ERRFI1, FADS3, FAM78A, FAU, FBXL14, FBXW5, FCRLA, FDPS, FDXR,
FES, FGD3, FLAD1, FOLR2, FPGS, GADD45GIP1, GALK1, GAMT, GAPDH, GCAT, GCDH, GCHFR, GET4, GLIPR1, GLIPR2, GNMT, GNPTG, GOT1, GPR161, GPR68, GPX1, GRB2, GRIK4, GSDMD, GSG1L,
GSTP1, GZMA, HCK, HCST, HEMGN, HIRIP3, HK3, HNRNPAB, HOGA1, HPCAL1, ICAM3, IDH3G, IFI35, IFRD2, IL17RA, IL3RA, IL6R, IMP4, INSIG1, ITGAM, ITGB2, ITGB7, KAZN, KCNN4, KCNS3,
KLC3, KLF15, LAMTOR2, LAPTM5, LENG9, LFNG, LGALS1, LIME1, LIN7B, LMNB2, LRCH4, LRPAP1, LRRC45, LSM10, LSP1, LST1, MAG, MAPK8IP1, MAPKAPK3, MBD3, MCAT, MED29, METRNL, MFSD12, MMEL1,
MPND, MRFAP1, MRGBP, MRPL12, MRPL23, MRPL24, MRPL49, MRPS11, MRPS2, MRPS26, MRPS34, MRPS7, MTG1, MTX1, MVP, MYBPC3, MYDGF, MYO1G, NAAA, NADK, NAGLU, NAPRT, NCF2, NCF4, NDUFA11,
NDUFA13, NDUFA3, NDUFA6, NDUFA7, NDUFS8, NHP2, NINJ1, NOP9, NR1H3, NTHL1, NUDCD3, NUDT14, NUDT22, OAZ1, OGFOD3, OGFR, OSBPL2, P2RY8, PACSIN3, PADI2, PAQR6, PARVG, PDLIM4, PEX16, PFDN2,
PFKL, PGAM2, PGLS, PGLYRP2, PGP, PHLDA3, PILRA, PITRM1, PKDCC, PLCB2, PLCG2, PLEKHJ1, POLG, POLR3K, POR, PPM1M, PPP1CA, PPP1R12C, PPP1R14B, PPP1R35, PRDX5, PRPF31, PSMB6, PSMC4, PSTPIP1,
PTPN18, PTPN6, PWP2, PYCR2, PYGL, RABEP2, RALY, RAN, RASSF5, RBFA, RBM38, RCL1, RELT, RGS14, RGS19, RGS2, RIC8A, RILPL2, RNF187, RNH1, ROMO1, RPL18, RPL18A, RPL29, RPL32,
RPL36, RPL7A, RPL8, RPS10, RPS14, RPS19, RPS2, RPS21, RPS5, RPS6KA1, RPS9, RS1, RUVBL1, S100A4, S100G, SAC3D1, SDHAF2, SEC11C, SEC14L2, SIGIRR, SIRT7, SLAMF9, SLC16A13, SLC25A19, SLC25A38,
SLC25A6, SLC2A1, SLC2A6, SLC35H1, SLC4A1, SLC4A2, SMIM1, SMOX, SNF8, SPAG7, SPATA6L, SPINK5, SPN, SPSB2, SRXN1, STK11, STK25, STUB1, SURF2, SUSD3, SYNE3, SYTL1, TAF10, TAF6L, TALDO1,
TBC1D10C, TBL3, TFEB, TFPT, THAP3, TIMM10, TIMM10B, TIMM13, TIMM21, TIMM22, TIPE2, TKT, TM7SF2, TMC6, TMED3, TMEM101, TMEM120A, TMEM134, TMEM161A, TMEM191C, TMIGD2, TMSB10, TMUB1, TNFRSF13B, TNFRSF14,
TNFRSF1B, TNFSF14, TNNT2, TP53I13, TPM3, TRABD, TRADD, TRAPPC5, TRMT61A, TRPM2, TSPO, TSTD1, TUBA4A, TUBB4B, TUBB6, TUFM, TYROBP, UBA52, UBAC1, UBE2L6, UBE2S, UBXN1, UCKL1, UPP1, USF1,
USP20, WBP1, WHR1, WNT3A, ZAP70, ZBTB17, ZFAND2B, ZFTRAF1, ZMYND15, ZNF653

Gene set: Top 500 up genes for SARS-CoV-2 infection Day 21 in ferret right caudal lung from GSE160824
Study: GSE160824
